# RORC (RAR related orphan receptor C) (part 2 of 5)

Organism: Homo sapiens
Source: GTRD 20.06
Method: at least one ChIP-seq meta-cluster of the factor in the promoter, -1000 to +100 bp from the transcription start site

Bound genes, continued:
AC017083.1, C12orf75, FAM110C, PCBP3, ENSG00000230796, CBX6, ENSG00000226121, PGF, SLC25A10, CDH22, ENSG00000233766, RPL7AP8, PIP4P2, SDHAP1, FANK1, ENSG00000277544, MAPK11, ZNF511-PRAP1, MYRIP, SARDH, EGR1, MIR124-2HG, ZBTB22, CA9, MARCHF1,
P4HA3, CACNA2D1, STRADB, ABCB9, ENSG00000283583, BLACE, PDE3B, ZBTB44, PAXIP1, CPLX3, GABRB3, RBM6, MCIDAS, IFNL4P1, ENSG00000264000, SEMA4B, LOC124900370, ENSG00000219294, TMEM50B, CENPN, TNFRSF1B, CDPF1, WWC2-AS2, PMAIP1, SNX2,
POLN, SLC61A1, SLC39A3, ENSG00000217643, GMFG, ENSG00000179342, LEKR1, NT5C3AP1, MTMR14, ENSG00000250662, PON1, ZBTB20-AS1, KRT18, FKBP9, AL359237.1, M1AP, CHKB, RSAD1, IL11RA, MXI1, IGF2BP1, POTED, ENSG00000273341, AL136307.1, RAB15,
AMOTL2, TCP11L1, CRMP1, PPFIA1, ENSG00000260882, ZFP36L1, ZNF84, PRPF40B, MGAT4A, RCAN2-DT, PSD, ELFN1-AS1, ENSG00000245322, ATCAY, MYO6, PKD1P6-NPIPP1, ITGA3, PITX1-AS1, SYT6, LINC01285, AC027601.4, LBR, TMEM131L, AC021683.1, FBXO17,
MORC1, ENSG00000217624, ENSG00000275613, AC242022.1, JAK1, ST14, PARP4, ENSG00000277460, CHST10, PLCB2, MIR1343, ZNF536, NEK11, LINC02981, AL139287.1, NELFB, ENSG00000257433, AC243585.2, CFAP43, MRTFB, ENSG00000232265, TBPL2, RAP1B, FLOT1, GXYLT1P5,
POLR1E, MAP1S, NEDD4L, ATAD3B, ENSG00000224543, MME, TMEM169, GPI, THAP3, FRMD5, ENSG00000261514, AC087741.1, ENSG00000257199, PIK3CA, TMEM106C, LRP6, ENSG00000224361, FGFR3, AC034206.1, KIF3A, FOXN3-AS1, ZNF445, ENSG00000225398, PRTG, MYLIP,
ENSG00000204791, BAZ2A, TMEM132C, ENSG00000270593, ENTPD2, HOXA6, MEIS1, PRRT3, ENSG00000272710, EPOR, COX6C, AC112176.1, NUP42, PRKACB, PEX5, SIMC1, AL031733.2, TRIM39, DYNLT3, FOXO3, PDE4C, KLHL11, ENSG00000237004, CFAP97D2, CLK3,
PCYOX1L, LYSMD4, MTND1P8, CAMSAP2, AC008735.1, FBXL6, ZNF783, TSPAN32, L3MBTL4, OLFML2B, CLCN4, MIR1915, NUDT16L2P, AL162258.2, ZDHHC2, AC083841.3, SMO, GFAP, RIBC1, MIR328, CYP1B1-AS1, COL14A1, THAP4, ENSG00000235994, SLC4A2,
F10-AS1, MIR4767, VANGL2, THAP12P3, UNC50, LEMD1-DT, LYN, LINC00354, AP000911.1, ARHGEF37, RFX1, MTOR, TRPM3, ENSG00000231588, AP001046.1, GABARAPL2, ENSG00000230910, UPF1, CFAP410, NCAPH, PIK3R5-DT, LRRC78P, FBXW7, SLC43A2, NOXA1,
HNRNPM, CLGN, GABRQ, SEMA6C, EPS8L1, SLC16A10, RPUSD1, ZNF653, MAPRE2, MAP3K15, ENSG00000253603, HOXC6, LOC112268270, HTT-AS, PDE4D-AS1, AKAP1-DT, ENSG00000225386, AP4M1, MED26, MIR762HG, HEY2-AS1, ENSG00000272647, MLC1, DLG3, ENSG00000214190,
SUN1, JPH3, ENSG00000258463, PBX4, SPIN1, ENSG00000181135, CPNE5, ENSG00000198658, ENSG00000227141, ENSG00000249266, PTPN6, USP34, RALBP1, SYNCRIPP1, GOLM1, AC079790.1, ENSG00000268116, PRRT1B, PIGA, ENSG00000225422, ATP8B1, ENSG00000254706, OXCT2P1, SAP30L, ENSG00000248999,
CCNE2, ENSG00000272086, DCHS1, FLNB, ENSG00000230626, NCOR2, PKN1, CORO2B, SLC7A9, ENSG00000255145, PTPRE, HBA1, FAM240C, SMARCA2, AQP3, GPLD1, ENSG00000250202, LOC124904544, ATG4B, TPD52L2, RUVBL1-AS1, ENSG00000261067, PTPRF, AC074135.1, ATP5MC2,
CASK, STOML1, FEZF2, ENSG00000237130, ENSG00000182109, WNK2, C19orf47, RSPO1, FMR1, ISM1, ZFP36L2, PANK1, ENSG00000257935, ZNF606-AS1, RYR3-DT, LILRA4, SSBP3, DIAPH1, ENSG00000255182, MIR6739, POU2AF1, NR3C1, ENSG00000259990, IQSEC3P2, STON2,
AP000781.1, GPR157, CD46P1, DIAPH2, PIEZO1, LRRC3, ENSG00000241946, GVQW3, ATP11A-AS1, NAP1L4, ENSG00000236773, PRKAR1A, TTPA, PAQR5-DT, ENSG00000279125, CBR3-AS1, LOC124904642, BIK, SHISA6, PAWR, PACRGL, AL355310.3, PRELID3B, ENSG00000277881, CLDN6,
HOXD11, SNTB1, UQCRH, ENSG00000250243, FBRS, MERTK, IRF7, FKBP6, LRBA, C1orf56, AC127029.2, ENSG00000224807, AC106789.1, PABPC1L, TSPYL2, RASSF8-AS1, ATP2B1-AS1, ENSG00000249741, AL118522.1, FABP5, LITAF, PIGQ, AC005609.5, ZMAT3, OXLD1,
SLC46A3, ARMC5, MLX, LINC00863, HEBP1, CD101-AS1, SBSPON, ZNF236, SRRT, EXOSC3, ENSG00000200084, HK2-DT, RASAL1, AC103702.1, ARMH4, PRSS29P, KY, ENSG00000215571, TNK1, CEMIP, ADAD1, THUMPD2, HEY1, RPL23AP5, PLCL1,
CLCN7, MALSU1, RFX8, LOC101927609, EDC4, KHSRP, AGAP5, AC084018.2, CACNA1A, DENND4B, ZNF500, ENSG00000278966, AL592494.2, SLC6A15, SH2D3C, AKR7L, NELFA, EMC8, ENSG00000254140, CERS6, PCSK6, CCDC157, HYAL2, TBC1D25, IL17RD,
ZNF578, CAMK2D, GUSB, AC116351.2, AL359317.1, PRAME, RNA5SP77, KLHL8, CDK5, B3GALT5, NARS1, MAP4, SOX1, EPAS1, NOTCH3, MFNG, COQ10A, PRKG1, PRPF39-DT, CHST6, SNORD54, NSUN7, AL132642.1, VANGL1, NR5A2,
ENSG00000206417, ELP5, MDFIC, BCL11A, SUGT1P4-STRA6LP-CCDC180, TPI1, NOP14, ACOX3, RAVER1, FHL1P1, ZMYND15, ANKRD36, ENSG00000273106, CFAP46, ENSG00000236080, RGS7, LAP3, NBPF3, DOK5, LINC02791, CHST11, PTPRD-AS1, ENSG00000267125, SPPL2B, PYGM,
DPF3, MANEA-DT, ENSG00000260018, MTRR, UBIAD1, TLCD5, MAFG, SHCBP1, DCDC2, KLHL7, GINS2, FGD4, STEAP2-AS1, CDKL1, ENSG00000233529, UCK1, HSPB6, ENSG00000232389, CBLN2, GSKIP, HSPA12A-AS1, ARAP2, RB1-DT, ASPHD2, ENSG00000197912,
MGAT5B, SIX1, ENSG00000276210, CABP7-DT, IRX6, RNFT2, ABO, AC015712.1, TLK2P1, CREBBP, PRDM16, CSNK1G2, PLVAP, OLAH, DOCK7-DT, STIM2-AS1, REX1BD, ENSG00000243915, AGO1, ZNF853, TRIB3, TRPM2, TBC1D24, ARHGEF6, CYP51A1-AS1,
LOC124904701, AP1B1, KCNJ5-AS1, AC010973.2, ENSG00000223475, ZNF354B, PDXK, KLHL34, AL390866.1, NCBP2, ENSG00000214210, LHFPL4, ZNF514, PDS5A, P3H1, SH3BP1, C9orf72, AC134312.3, ENSG00000277013, ENSG00000197744, ENSG00000203321, MIR142HG, ENSG00000268729, AKAP7, LINC02504,
LITATS1, TLX1NB, ENSG00000225510, NOL4, OPRK1, ENSG00000225675, GBX2, TMEM243, ENSG00000277878, AC242426.3, LINC01124, ITPKA, PTPN14, GNA13, ENSG00000230665, ENSG00000163602, SAYSD1, LAMA5, AL357033.3, IGSF9B, PDE4B, PPP1R26, IGFBP1, DNAJA2, BPNT2,
CARMIL2, MFSD6L, JPT1, SLC22A4, ARX, ENSG00000240002, MT1F, AC116021.1, AL592424.1, ZNF236-DT, KANK1, AC004803.1, BUD23, CCNYL2, COXFA4, WNT2, ENSG00000213362, LINC01128, SCN4A, ENSG00000215023, TBC1D1, ENSG00000270532, ENSG00000271949, AC079336.1, KSR2,
UICLM, ZFAND2B, AC027088.1, LYL1, MCF2, BRINP1, RAB40B, HDHD5-AS1, AC138207.7, SLC9D1, STX10, COQ6, PLPP3, SPECC1-DT, PLXNB1, INTS6-AS1, TCTA, ENSG00000250316, ENSG00000231147, LHX1-DT, TNFRSF18, ENSG00000232504, OSTM1, NOL6, RRAGC,
SLC22A11, TCP1, GOLIM4, LACTB2-AS1, RNU2-37P, KCNK6, LINC02195, RPS20, SREBF1, TM9SF1, BCL9L, TOM1, SNX6, PCGF3, PATZ1, ANTXR2, ENSG00000263345, PMEL, NAP1L1, HYI-AS1, ENSG00000243304, ENSG00000224043, NFIB, PRKCG, HSF5,
PRSS12, RIC3, TRAM2-AS1, MIR615, BX255925.1, SMAD4, VTN, HNRNPU, TLCD3A, ENSG00000254348, SCP2, ENSG00000167807, NELL1, PHYKPL, CT75, LASP1, NCOA1, TTLL3, SLIT1, ZDHHC24, GS1-24F4.2, ENSG00000257135, SIGLEC1, EMID1, CHKB-CPT1B,
BIVM, FOXF2, PLD5, GSTM5, RPS2P29, ZBTB38, PRKX, ENSG00000283182, CPEB1-AS1, NPY1R, RHOBTB2, ENSG00000279352, ENSG00000235013, ENSG00000280233, ENSG00000282995, POLR3H, RHOBTB3, ZFP64, PKD1P6, ZNF443, MIR4479, COG8, MEIS3, SSPOP, MCUR1,
AP2S1, CELF3, SEC61G-DT, GALNT17, NUDT19P6, HBP1, PILRB, ENSG00000234233, NRSN2-AS1, NEUROG2, MIR196A1, STK17A, FLVCR1, MIR1244-4, NUP58, CDC25C, ENSG00000225850, FGF2, RN7SL543P, MARVELD2, LINC00993, ROBO2, ANKRD9, SLC27A2, ENSG00000263293,
GJA3, C19orf73, MIR4508, ST6GALNAC2, ENSG00000213866, SPRTN, EEF1D, ENSG00000249846, RHOC, PTBP2, AGAP1, ENSG00000279212, NFASC, LOC101930028, KRT18P62, TMEM132A, GBX2-AS1, GRIFIN, SVIL, ADAM15, ENSG00000260282, PNMA8C, ENSG00000184012, WWP2, G0S2,
SLC7A11-AS1, LRRC24, CD99L2, PFN2, ENSG00000267432, ANKHD1-DT, ACSL4, LOC124903670, EFHD1, CXCR4, GRIA4, AC007881.3, BNIPL, RHBDD2, ZMIZ1-AS1, AQP11, PLBD2, RIPOR2, MICAL3, NIT2, ZNF48, PSG3, GABRB1, ENSG00000283143, KCNK2,
LOC124903852, LOC101927605, EFEMP2, CHFR, ENSG00000237810, CERS3, SMIM43, NINJ1, NPY, ADHFE1, PSPH, AGAP3, PPM1L, ENSG00000241990, ENSG00000260549, FGF3, RGP1, CDK3, WWC2, FCHO1, ENSG00000229485, GNB3, PRKCZ-DT, SLC22A15, DOCK2,
POLR2C, BAZ1A-AS1, RPS10P24, RTKN2, FREM2, PUM2, TMPRSS5, ENSG00000277142, URAHP, MMP2, ACSS3, FBXW5, GEM, TMEM150A, HDAC2, FAM91A1, ENSG00000258300, PRSS56, ENSG00000227036, CLDN3, OOEP, EPCAM, PACS2, ENSG00000272192, ITPRID1,
GNAL, INAFM2, AMER3, FKBP1C, EIF5A, SLC30A1, ENSG00000279339, PRR36, ERAS, SLC25A51P4, ENSG00000259164, ZFAND6, SLC52A2, MIR4749, MPP1, RELT, KIF3C, IL4R, ENKUR, YY1, KCNQ1OT1, MIR1225, KLHL32, CLMP, CDYL2,
CACNB2, ENSG00000275756, ADCY4, ENSG00000232912, RNF212, MSL3, ENSG00000225774, TUBB8P7, GORASP2, RTEL1, AGBL5, AC079015.1, C6orf120, ENSG00000272081, ENDOD1, FAM217B, CASD1, FAM184B, NDRG2, RTN2, ENSG00000223768, TUT7, WNK4, CC2D1A, SPIN3,
KDM6A, DDC, DNAJC21, ZFP1, LIMD1, TARID, MYL12A, ENSG00000277602, BTBD6, KCNK15, ZNF341-AS1, FBXO43, AC006013.1, SPATA33, CYP4F3, BRAT1, GTF2A1-AS1, SIM1, ENSG00000232702, TCP11, GRID2, BARX2, ENSG00000213644, TCEAL2, ZBTB33,
ATXN7, ADNP, CDHR5, TRIM52, MIMS2, ENSG00000268669, ADCYAP1, ARMC3, GID8, BHLHE23, ENSG00000249673, PPP1R37, PTGFR, CLCN3, C3orf85, CDH7, TMEM63A, HENMT1, DIPK1A, CORO1B, ZNF428, MIR3153, ENSG00000279444, CD2AP, FH,
HTATIP2, ENSG00000255139, MEGF9, ZNF302, ATP9A, ENSG00000244239, PDHA1, RNF213, PRTFDC1, SANBR, MARK2P10, AC116036.2, RDH10, LAMA1, ZNF70, ZZZ3, ENSG00000225446, RIPPLY2, GTF2IRD2, ENSG00000228956, LY6E, IFT25, DKC1, CGNL1, ZNF609,
MIR665, MICU3, SFT2D1, AL033528.2, GPR176, TTC39C, NUP153, ENSG00000224963, SLC6A10P, TRPC3, ENSG00000279057, RIPOR1, DTX2, PCDHB2, CCND2, ENSG00000271857, RUVBL1, SEPTIN9, ATP6V0B, AS3MT, MDGA2, SNX8, MET, RPS2P10, SFXN1,
RAD51, NAA60, LINC01467, PRICKLE2-DT, AC008060.2, KYAT1, ENSG00000256704, TRIM3, ITPR2, GPR132, SELP, AC104985.1, UMOD, UBE2W, SNX25P1, CDH18-AS1, ZNF100, ARID3C, CENPV, LRRC8B, ISYNA1, AC134682.1, CNPY1, F3, ACSL3,
ENSG00000236021, FGF12, PLEKHG6, RNA5SP530, MARCHF4, GANAB, ENSG00000254067, BCL2L10, FUBP3, LBHD2, ME1, COLEC11, JAM3, DOK4, SNF8, ENSG00000267648, GUCY1B1, LOC100421386, MIR6806, CICP12, DDX39A, ABHD17A, ENSG00000253224, AC087289.2, CPT2,
JMJD1C-AS1, CHGB, RTP5, WDR37, HSPE1, LOC105370103, SLC35F1, ANKRD17, CPAMD8P1, PSMA1, EXOC3L4, CLEC16A, TMEM47, LEFTY1, LOC124900217, PRSS36, RSPO4, MPRIP, AC007663.3, MID2, DOCK8, MT1E, LINC02175, ERFE, AC099343.2,
ECHS1, ENSG00000278901, EPCIP-AS1, METTL23, AC025287.2, ENSG00000270412, LINC01410, DPH7, ARHGEF1, YBX2, SLC29A4, NTMT1, SLCO2A1, AC022144.1, SNX9, EVI5L, GPM6B, ENSG00000225511, MYCBPAP, ADRA2A, NDUFB11, S1PR3, ENSG00000231881, ADD3, EPIST,
EXOSC4, PDGFB, BAD, HOXC9, AC020558.2, AJ239328.1, PCNA, HCCS-DT, PTGES3L, PRPS2, ENSG00000203761, WBP1, NPHP3-AS1, ENSG00000250644, CRTAC1, RN7SL219P, PLEKHA3, AL359764.1, ENSG00000250762, TTC36-AS1, NLRP12, LINC02204, TTI1, KPNA1, CTAG2,
TMEM18, IL10RB, HOOK3, IFT27, SNCA, MFSD2B, AC005609.2, UQCC5, DIPK1B, CCPG1, GCNT1, MIR4688, TSPY26P, PRDM9, IST1, TIGD6, ALDH1A3, ENSG00000224334, ENSG00000249014, TMEM231, SNAPC3, HID1, IBA57-DT, ZNF362, ADO,
CAV1, ENSG00000259374, ATP13A3, KMT5C, SLC75A1, FDXR, SLIT2, KLC3, NAGPA, IQCE, TMEM229B, RAB1B, TMCC1-DT, AGO3, CERS4, ANKRD62, IKBKB-DT, ENSG00000277119, PHC2, SLC9A7P1, YME1L1P2, ALDH3B2, CASKIN1, RNF135, AC079305.1,
FAM53A, ZFYVE28, FHL3, ENSG00000159216, KSR1, RAB6B, CXCL1, YTHDC2, CNP, GATD1-DT, PTK2, ARSG, SMARCD3, SAP30-DT, UBAC2, CDH13-AS2, TMEM240, RORB, ITGA6, RHOBTB1, PLK2, SF1, MSH5, ZNF644, GAD2,
MINK1, AC079447.1, AL137060.3, LRP5, ENSG00000274605, AL513327.1, OPTN, AC018553.1, TRMT9B, CDC42BPB, CAPN14, NRIP3, ADGRB3, ENSG00000226853, PYGL, DNAH10, AL445237.1, ENSG00000254860, MYH9, EDIL3-DT, GRM4, NDOR1, BACC1, FOXC1, SAFB2,
ENSG00000241889, SEZ6L2, AP001160.3, ARPP19, SLC7A5, TBKBP1, AKAP10, MOSMO, MTSS1, ENSG00000233656, ENSG00000279446, CTPS1, DDX43P2, RASAL3, PPP1R36, ENSG00000267642, NFATC2, SNX12, AP002770.1, TH, NAPG, TMSB15B, AC005786.2, MAP4K1, AL035420.3,
AC010761.6, ACTR10, MIR137HG, ARHGDIG, MTR, AC018767.2, ESPNL, PXDN, NPTX1, TSPAN10, SLC35A2, ACP5, NBEA, AC135050.1, CPNE9, SPECC1L-ADORA2A, IL1R1, C1QTNF8, CEP41, MSRA, PHLDB1, GNG12, ESAM-AS1, DCDC2C, AP003900.1,
EPHA10, ENSG00000231441, ST3GAL5, GAL, MKX, ENSG00000267282, MIR6815, PPP2R5CP, IGFALS, SCARF2, TSKU-AS1, PGM5P3-AS1, PRR16, CCNL2, ENSG00000280274, CSRP1-AS1, MBNL1, SELENOS, ANKRD26P3, RPS2P11, RPP38, LZTR1, ACADS, SNRPA, AC092119.3,
GAREM2, PDZD11, ADAMTS18, RBFADN, CA7, HDLBP, ENSG00000232491, PTMA, EIPR1, HAND2, CCDC28B, DDAH2, TSPAN2, AC027601.3, IGFBP4, ENSG00000213232, CRIP1, ATPSCKMT, LINC01342, AC004839.2, ENSG00000269037, EBF1, OTOP2, CRYBA2, OGA,
LIMS1, ENSG00000255864, AC245060.2, LOC100507384, PPP1R3F, OARD1, RHOT1, ENSG00000251322, AGO4, LOC105371430, MIR4684, ENSG00000257657, AC092667.1, EFL1, MIR1180, ZNF860, ENSG00000235051, YAF2, RNU1-5P, MROH8, MIR1538, CDC42EP1, UROS, ANKRD30A, ENSG00000235415,
RAB11A, AC105219.2, ENSG00000248767, ANKS3, LAMTOR2, AGPAT3, SNRPD2, FAIM2, CLDN10, ARHGAP20, STX1A, GPS2, KCNIP1, RTKN, ENSG00000223745, DCAF6, ARL4A, DGKE, KIF26B, MIR378D2HG, USH1C, PIP5K1C, ENSG00000259592, POLR3K, NTN4,
VPS16, SFTPD, SYNE1, Metazoa_SRP, HMX2, GSC2, OR8K4P, PDE3A, JARID2-AS1, TMEM176A, VEPH1, HNRNPR, NRG2, DERA, THEM6, ANKRD34A, ZFP90, ENSG00000280168, WSCD2, SLC9A6, LBX2, KCNQ4, ENSG00000258186, BTG2-DT, SMURF2,
PARD3B, ENSG00000280281, IRX4, ENSG00000267265, MIR4497, APEH, GRM2, RPL7A, LDOC1, SRGAP1, COL7A1, ADAP2, SIN3B, ABHD12, LRRC71, ENSG00000198134, IKBKG, PLPPR5, KCNK1, CMC4, HMX3, TIMM8A, IDUA, SHROOM1, PTPN21,
LOXL1, RNA5SP155, C10orf67-AS1, AC120498.10, TSC22D1, ACBD4, TMEM52, ENSG00000237276, PLAC8, NOS1AP, CLN8, SYNC, CMPK1, AMDHD2, AC012306.2, MIR3177, AIP, CLK1, FSCN2, ANKRD34C-AS1, LOC101928053, NR3C2, ENSG00000230154, ENSG00000258810, KCNQ5,
SLC7A6, CAMTA2, PRDX6, SPNS1, ZNF365, RAI1, DOCK9, HORMAD2, PROX1, TIMM29, FGFR1, GNAS-AS1, TPT1, GFY, ENSG00000227953, TFPI2, LARP7P1, ENSG00000225585, AL359710.1, CACNA1E, LINC00327, CFAP418-AS1, TRHDE, NYAP1, MPND,
GRK2, PRSS35, KRABD1, PON3, AC018730.1, STAG1-DT, HTR1B, ENSG00000235240, ESRRG, ENSG00000254518, SV2C, ENSG00000267799, RPS5P4, NUP188, MAFF, SHISA3, ENSG00000183148, ASRGL1, ENSG00000261800, EGFL8, DHRS4-AS1, EMILIN1, EFCAB6-DT, RERE, ENSG00000223749,
ENSG00000228078, RNU6-781P, ACY1, PDIA5, ELK4, ADCY2, MAFG-AS1, XBP1, KCTD7, LINC01780, AC064836.3, ZFAND4, VPS28, ENSG00000255949, ATPAF1, ZDHHC11, DNAAF5, FBN1-DT, EFR3B, ENSG00000235663, ENSG00000267153, RFTN1, POU4F3, COMMD10, ADCY7,
WWTR1-AS1, AL355306.2, ENSG00000213888, GPR107, SPTBN1, ENSG00000234775, C1QTNF5, APOE, CCKBR, ENSG00000270673, C1orf198, ADAMTSL4-AS2, ICAM5, ENSG00000240995, ENSG00000158169, MYO18B, AC005597.1, DRAM1, CCDC63, FMN2, ENSG00000237782, COL8A2, PIPOX, TBX21, ENSG00000226478,
ELOA-AS1, PMEPA1, KCNN1, ACTMAP, SCAF4, MAP2K7, TRABD, ENSG00000231369, RBPJ, RPL3L, TLE1, DYNC1LI1, GALNT13, PPP1R16B, SLC9A3, TRIM7, HIF1A-AS3, MTMR3, ENSG00000237301, MBD3L1, ENSG00000254727, FYN, NRSN1, CLPTM1, GJD2-DT,
IRF4, ASXL3, PDE11A, PRDX2, AC097639.1, ENSG00000251151, ASB13, PHC1, NPTXR, SLC6A2, TRIO, ST7-OT4, ZNF431, NPIPB2, DCBLD2, SMAD2, ZFR, AC040934.1, ZNF568, ENSG00000228340, SEC16A, ENSG00000227725, CLDN11, BRPF1, SLC25A2,
LETM1, ENSG00000235734, SYNGAP1, AP001437.1, PPP1R14B-AS1, SLC37A4, TIMM44, TIMP3, CCDC117, ASB16-AS1, ASZ1, CPSF4, ENSG00000269495, LOC105371559, XYLT1, ENSG00000271180, ENSG00000279487, LINC01229, ENSG00000273025, ZNF532, POTEG, ENSG00000272894, R3HDML-AS1, ENSG00000219681, CFAP77,
CFAP298, ADAMTS14, LIPT1, PCOLCE2, ENSG00000267312, FKBP4, ENSG00000253582, GRM6, H2BC26, PLXDC2, STYXL1, ENSG00000255875, LINC00334, ENSG00000267874, SLC35E1, ENSG00000229782, NAGLU, ARRB1, LIAT1, FGF13, DST, PGAP1, AC007029.1, AC009495.3, ZNF641,
ZNF277, KAZALD1, NUTF2, NKAIN2, ENSG00000273047, FAF1, ENSG00000274884, OTUB1, LOC124903750, MAGI3, GATA3-AS1, CPXM2, CPXM1, FOXB2, ENSG00000226644, TSEN34, RTP4, SGSM1, GRIN2B, CAND2, MIR4634, IGF2-AS, USP9X, SLC49A3, STX6,
NRXN1, MIR3939, CRISPLD2, ENSG00000226986, IL21R-AS1, UBQLN1, EWSR1, GPR137B, DECR1, CARMIL3, MT1G, LOC780529, ANKRD33, ENSG00000257319, SMIM10L2A, ENSG00000283619, HOXA3, PLEKHF2, GRIK5, ENSG00000272524, PTP4A3, ENSG00000256632, PWWP2B, ATP6V0CP3, INTS13,
TJP3, XRN2, GOLGA6L7, FGF8, ENSG00000232480, EGR4, C1QL3, RAE1, PANK3P1, KNTC1, PGLS, SLC25A36, MIR520F, NPPB, SH3YL1, ABI2, PTGER4, SLC25A48, ENSG00000272801, LTA, BEAN1, ENSG00000227175, GLMP, WRAP73, ARID3A,
MTA1-DT, PTP4A2, ENSG00000225806, MBOAT7, SCUBE1, FLNC, SYNPR, INTS6P1, CABLES2, CRYZL1, TTC3, MAP3K9, NCALD, MYADML, ACAA2, SMC2, RCL1, ATP5PF, EIF3J-DT, ENSG00000233225, ZC3H12A, ZPBP, MCU, ENSG00000280262, PRDM10,
DIP2B, NOX5, AP005131.3, SCTR, ENSG00000223897, SPC24, GABPA, RC3H1, TMEM45B, KBTBD2, DSP-AS1, POTEE, FADS2, MOB3B, ENSG00000259863, RNF10, LINC02210, PALB2, PRKRA, BNC1, CT66, PGGHG, ATN1, TSPAN11, DSG2,
ENSG00000259843, PPP2R2D, RHOG, GRHPR, ZNF778, AC008406.3, CDK13, H3Y1, AC104836.1, GPRIN1, TMEM88, ENSG00000176912, CHMP4A, WHSC1L2P, SPAG6, IRF3, AC138207.4, VSNL1, HMG20B, MIAT, BCDIN3D-AS1, AC010913.1, ZNF395, ROR2, SNORA26,
AL391262.1, EPHA1, PBX2, MSL3P1, TNS2-AS1, WDR27, FAM86HP, SLC30A8, PIAS1, TP53INP2, MIR4754, NACC2, PAQR3, DUS3L, FLVCR1-DT, FOXI2, WDCP, PHF1, ENSG00000213080, STK32C, MGLL, PHRF1, AARD, BZW2, MND1,
HMGB3P22, ENSG00000275945, ASCL5, TASOR2, TMEM170A, ZNF462, VEGFB, AHRR, SH3PXD2A, VPS54, LINC01300, CCDC68, PIAS2, NDUFS3, ENSG00000237653, ALOX15, PPM1K, AAK1, USP48, ENSG00000174977, OGDHL, ZDHHC8, PIN1P1, ZNF23, CEP19,
DIS3L-AS1, CETN2, XRCC3, BACH2, DUSP5, CFAP92, ARHGAP21, POLM, HSD11B1-AS1, SAV1, KCNJ5, ZNF655, AC007493.2, PRKCSH, KRT8, CRLF1, ENSG00000267157, GFER, PPP1R14B, PROX1-AS1, RILPL2, ASAP3, KCNJ2-AS1, COL4A1, NAA50P2,
ADA, KATNBL1, USP25, MIR34AHG, SIX2, RAPH1, SLC16A5, KCNQ1-AS1, CBX7, CKAP2, PLCD1, RINL, UAP1, UST, ENSG00000238275, STK32A, PDLIM1, ENSG00000277269, ENSG00000261239, AC008738.1, AC004528.1, PPP3CA-DT, GPR158, KCNC4, PPP3R2,
LINC01694, FAM161A, FLYWCH2, ENSG00000269179, ZNF782, GNB1, ZNF19, PHF12, ENSG00000259910, ENSG00000271466, KIZ, SLC39A7, AHSA2P, ECEL1P2, DYNLL1, FRMD3, LOXL1-AS1, COL13A1, FASTK, CTSA, Z96074.1, LYSMD2, GPRC5C, ENSG00000259826, AP000697.1,
TFAP2C, CCDC183, ABL2, NFAT5, POLRMTP2, C21orf58, HACD2, PAK4, ENSG00000268723, AC068473.5, AC073842.2, HCN1, PURB, MADD, DUSP9, GLIS2, TTC7A, COL5A3, CYP27C1, DNAJB2, VEGFA, CD6, LINC02166, CARD9, USP46-DT,
ARMC8, BRD7P2, LOC101928401, SGSH, ENSG00000245694, ENSG00000267533, COPS3, ENSG00000248394, FAM181B, ENSG00000219201, TMEM121, CSDC2, ENSG00000224861, EVA1C, PCGF5, ADCY8, SOX11, USP6NL, ENSG00000255734, ENSG00000204060, AL450344.3, LGMN, ENSG00000215270, IRF2-DT, TEDC2,
SP5, PCDH17, SLC12A6, ENSG00000280916, SPCS3-AS1, TEX56P, SYT2, POLR2F, PARP10, NEMP2, UBE3A, AMACR, CSTPP1, ENSG00000215198, DNM3, SIRT5, CTDNEP1, GGTA1, ENSG00000254027, SMAD7, ZC3H12D, SH2B1, PDCD6IPP2, ZNF513, DPY19L3,
ZNF44, GNAZ, PELP1-DT, CHTF18, PHYH, AC090983.1, ENSG00000279296, LINC00954, URGCP-MRPS24, KCTD13, RABL6, MTND2P40, CSGALNACT1, MYPOP, SEZ6, CD151, TLX1, SHISAL2A, ZCCHC2, OTUD4, MTSS2, ENSG00000263219, ENSG00000243085, SMKR1, CPEB2,
DNPEP, AP001107.5, KIF1B, ASXL1, ENSG00000261130, CAPN1, ZDHHC8BP, ENSG00000269095, TUBGCP6, ADAD2, TESK1, LRRC58, CPED1, EIF2AK1, AC078846.1, GSDMD, LINC01779, RASGRF2, FMNL1, ACSM5, PCBP4, MROH3P, TRIP6, DIS3L, RNU6-1148P,
RPL14, RESF1, PCYT2, RTF2, ENSG00000235095, PLAGL1, WNT7B, HNRNPK, STIMATE, HDAC4, ENSG00000182057, BAIAP2L2, RNA5SP175, RAD51-AS1, ENSG00000172746, ZNF213-AS1, SLC45A4, MRNIP, CERS5, IRAK2, HOXA5, SEPTIN7P6, AL392046.1, CTTN, ICMT-DT,
GNL3, TRAF5, COA8, PRICKLE3, IKZF1, YWHAH, ATRAID, MIR6720, PDZD8, ENSG00000004866, STOX1, RBFOX2, TMEM86B, SLC9A3-OT1, ENSG00000249116, GAS6-DT, YY1AP1, ENSG00000182351, ENSG00000272145, TMEM170B, MAMLD1, SLC39A14, ENSG00000220483, GPR75, HIVEP2,
SHMT1, ITGA5, CPLANE1, DRC11, PTENP1, DHX33, ENSG00000255001, SGCB, DNAJB3, BRAF, FAM174B, KRT19P1, KANK3, RNA5SP464, PLEKHH3, CAPNS1, MARCHF8, TEX22, FAM131B, AC023813.3, MSANTD1, RNU6-850P, XKR4, ENSG00000233962, AC009145.2,
ZDHHC1, TMEM60, AC084125.1, WAS, USP45, TGFB1I1, ACOT9, LOC100287808, PXMP2, ENSG00000269151, RN7SKP210, ADARB2, TNRC6A, CROCCP2, FKRP, RNU6-964P, ENSG00000254502, FRG1FP, FAM221B, BMP8A, SEMA5B, PPIF, AARS2, AC135048.3, CLCN2,
ENSG00000204429, ENSG00000280115, UBXN4, CDK19, ENSG00000241622, ZNF439, SP4, HIBADH, MZT2B, TMC7, ICAM4-AS1, AUH, PIAS4, ADGB, POLH, ZNF114, MED13, USP30, ENSG00000213999, ENSG00000151327, COA5, INAVA, LINC00629, LRRFIP2, MED16,
KBTBD4, C8orf34-AS1, TCF20, ENSG00000226445, THEMIS2, ENSG00000248173, CD248, SLC41A2, RSPH9, AL135960.1, NRG3, IL11, NIM1K, KCND2, KIAA1755, ENSG00000279609, ICAM3, CCDC178, MIR33B, GPR83, CLK2, KCTD6, AMPD3, PRRX2-AS1, RN7SKP22,
LOC102724178, ONECUT2, FILIP1L, AC005229.4, ENSG00000230997, NOP9, THNSL2, FBXL18, NOL4L, PJVK, PIKFYVE, ENSG00000233155, RYR1, FTCD, STK32B, THOP1, HIPK1, AMZ1, ENSG00000236107, ARHGEF28, BTG2, ABCC1, AP005264.1, SIRAL2, KRTAP12-3,
CHD5, BRD10, SGIP1, BTNL9, FLYWCH1-AS1, ENSG00000224713, ENSG00000269304, SIX3-AS1, ENTPD8, MAT2A, PDGFC, PURG, FBXO11, NMU, TRIM14, TFDP1, DCUN1D2, MATK, ENSG00000236617, KIF21B, IMPDH1P10, PYY2, TMEM11, UBAP2L, DPP7,
ADAMTS13, GOT2, TPSP1, PANK1-AS1, PNCK, ENSG00000280675, MYCBP, C10orf67, PHF3, H1-0, ENSG00000258376, WASHC2C, FAM3B, TMEM130, ENSG00000233871, IVD, NETO1, PPHLN1, ACER3, AC069148.1, CIBAR2, ARHGAP10, ENSG00000224418, GPS1, PFKFB3,
FIGNL2-DT, ENSG00000279673, TUBA1B, LRRK2, ENSG00000237426, CCDC91, NT5C1B, NOTCH1, TUBA1C, LINC02106, ENSG00000260493, PCBP1, ENSG00000206120, AL513211.1, UBE2Q2P13, SPINT1-AS1, ENSG00000268790, CPQ, RPL18A, MIR5696, AC010907.1, RPL8, FRG1BP, FOXF1, TLE3,
IGSF8, TTC21A, AC026202.3, SLC47A1P1, MIR3665, COL4A4, UBE2DNL, ENSG00000220377, SFXN5, MIEN1, GTF2H5, BMP2K-DT, TREX2, AQP5, AXIN1, ITGB1BP1, NEUROD1, SYTL1, MIR3147HG, DDB1, APOLD1, DAGLA, XPO4, PEX1, AC020922.4,
ENSG00000226944, H3P13, ENSG00000258741, STK17B, ERBIN, KLHL2, NEU4, OPRD1, COX8CP1, PPP6R2, AC108142.1, LOC105372253, TPM4, FERMT1, MIR138-2, RAB3IL1, PLEKHF1, NPDC1, RENBP, AC005225.2, ENSG00000272297, PEAR1, TRAPPC11, NAMPTP1, AC124283.3,
PTPRD-DT, IKZF4, ENSG00000242073, SIRT2, MKNK2, QTRT1, GMPPB, AC126763.1, AL049796.1, SPATA6L, ENSG00000266149, ADORA2A-AS1, HTR7P1, ITGA7, BTBD3, POU5F1, TIMM50, BNIP3P1, SEMA6A, ENSG00000260900, ENSG00000254893, JSRP1, MIR210HG, ARFGAP1, BET1L,
RABEP2, ENSG00000274922, ENSG00000260036, LINC01419, VEGFC, IGHD7-27, KLF7, AC096711.2, WDR35-DT, DAP, ENSG00000264538, AL596087.3, DDHD1, MAML1, IFT140, CTSH, MIR5008, MIR4487, TSPAN33, TTL, MTNR1A, ERMP1, LINC01970, TTLL6, TESMIN,
AOC1, OTULIN, RRP36, TTBK2, EML6, RHPN2, HERC5, GRM5, ANP32A, ENSG00000273154, NEURL1, SMARCB1, AC108865.1, ENSG00000277112, LOC101927793, ERO1A, EP400P1, RNA5SP466, RNU6-165P, NOVA2, CLPP, KCNE3, LZTS3, STK11, LYPD4,
EDA, FAHD1, AL139288.1, FAM220A, LNX2, APPL2, RAI2, HAGLR, FAM131A, PPFIA4, AL133387.1, UBE2L5, EVX1-AS, SPOUT1, ZSWIM5, CEP76, SAFB, PIR, AC073050.1, TOMM40P4, PSTK, NPNT, LILRA5, ENSG00000229703, RNF157-AS1,
SNAI3, EZH2, ENSG00000279716, GAS2L1, TRIM25, ENSG00000279161, ANKRD30B, H3C6, LTBP2, ENSG00000241627, DUSP1, ENSG00000233966, ENSG00000270604, ANKRD33B, FAM47E-STBD1, HRH3, WNT9B, DRAP1, AC022098.2, NIBAN3, RCN1, PTCH2, IPO7, SYNDIG1L, ST3GAL6,
ENSG00000226767, GSTM3, SEPTIN1, METTL9, S100A6, ENSG00000254010, PEAK3, CGB7, ENSG00000260812, ENSG00000279259, CDC40, ENSG00000233483, SELENOV, SH3RF1, AC019193.3, SMAD1, LOC100130861, POTEH, TMEM117, ENSG00000258677, HSD17B8, LOC124903629, MMP11, RAB31, LINC02356,
ERBB4, NPAS3, ADGRD2, MINAR1, AC005379.1, ENSG00000248235, KAT2A, ENSG00000279601, ENSG00000277109, LINC01692, ENSG00000158482, MRPL20, ENSG00000247317, ENSG00000227398, ENSG00000248878, TFR2, MYCNOS, SAE1, AL591643.1, SATB2, ITGB3BP, ASPSCR1, AC007384.1, AVEN, ENSG00000261419,
ENSG00000260764, OBSCN, ACAD10, CRACD, FGR, MIR4449, EXOSC7, LDLRAD3, AC024267.6, ENSG00000226330, CCDC88C, ARID4B, LY75, MYO10, GPR160, ENSG00000278594, HNRNPLL, VN1R28P, ZDHHC14, ATP1B3, TTC39A, PPP4R1, HDAC10, BCAR1P1, SLC27A6,
DSC2, LINC02762, SMYD5, PGRMC1, ASIC2, SIGLEC11, INPP5K, SRD5A3-AS1, KCNH3, LRIG3-DT, ATP6V0E2, Z99572.1, GADD45A, AGO2, PMPCA, LOC100652758, PAPSS2, ENSG00000223650, ZNF469, VAMP4, ZBTB1, TBC1D16, GLS, LINC00552, RNF130,
PNMA5, RPS2P34, TP53I13, ADGRL4, ENSG00000235522, DAPK1, FOXA1, DLX2-DT, MIRLET7E, CH25H, PFN4, LGALS3BP, HSPA5P1, AP5Z1, GATAD2A, PTK7, PLSCR4, ENSG00000225169, TRIM68, CYBA, RUMY1, SPEN-AS1, ENSG00000260992, HMGA1, NKRF
